Organism: Homo sapiens
Source: miEAA, TAM Function precursor

microRNAs (6):
hsa-let-7a-1 hsa-let-7a-2 hsa-let-7a-3 hsa-mir-7-1 hsa-mir-7-2 hsa-mir-7-3

microRNA set: Neural Stem Cell Differentiation
